Organism: Drosophila melanogaster
Source: Gene Ontology annotations
Aspect: biological process
Evidence codes: IBA biological aspect of ancestor; IEA electronic annotation

Genes annotated directly (2):
- PMP34 (Peroxisomal Membrane Protein 34): involved in, IEA
- SCaMC (Short Calcium-binding Mitochondrial Carrier): involved in, IBA

Further genes annotated to more specific terms (2):
Ant2, sesB

GO term: ADP transport
The directed movement of ADP, adenosine diphosphate, into, out of or within a cell, or between cells, by means of some agent such as a transporter or pore.
Identifier: GO:0015866
Parent terms: is a purine ribonucleotide transport; is a adenine nucleotide transport
Child terms with annotated genes: mitochondrial ADP transmembrane transport (2)
